primitive hemopoiesis
Danio rerio, FishEnrichr library Phenotype GeneRIF

Set type: genes linked to the term through PubMed papers that mention both

Genes (13):
atoh8, hmox1a, fli1, nomo, blvra, kdm6bb, smyd5, clocka, smad3a, lef1, gfi1b, blvrb, spi1b
